Gene set: PMC8789288-elife-73137-supp3.xlsx-Gene List Comparisons-Supplementary File 3 Comparison Of Genes Induced By IRF1 Or IFNg With Genes In The Type II ISG Screen Library IRF1
Species: Homo sapiens
Database: Enrichr library Rummagene transcription factors
Study: PMC8789288
Set type: gene sets mined from supplementary tables of open-access papers
Resource: https://rummagene.com/

Genes (141):
ABHD16A ADAMTSL4 ADGRE1 ADGRF4 AGT ALPK1 ANK2 ANXA2R ARID5B ATP10D B4GALNT3 C3 C4A C4B C4B_2 CA13 CACNG6 CAND2 CASP8 CCDC68 CD14 CDK18 CEP162 CHRM3 CISH
CLDN23 CLSTN3 COL27A1 CPM CREG1 CRISPLD1 CSF1 CTRL CXCL1 CXCL2 CXCL3 CXCL5 CXCL6 CYLD DCHS1 DENND5A DIO2 DNPEP DOCK4 DPYD DYSF EFCAB12 EIF2AK2 ENOX1 ETV6
EVA1C FAM117B FBLN5 FOXP1 FRMD4B GABARAPL1 GABARAPL3 GPR37 GSDMD GSTK1 GTPBP1 HDX HEG1 HELB HK1 HNF4G HSBP1L1 IGFLR1 IKZF2 IL18R1 IL22RA1 ITPKC KCNJ2 KIAA1614 LHX9
LIPH LIPT1 LMO7 LY6G5B LYPD1 MAFF MAP2 MAP3K8 MAPK8IP2 MDGA1 MICU3 MITD1 MLKL MMP25 MOB3C MOV10 MSRB1 NCKAP5 NFE2L3 NNMT NREP NT5C3A NUB1 NUCB1 NUDCD1
PDGFRL PLD5 PLPP3 PLSCR4 PRDM1 PRKCG PRRT2 PUS3 RAB20 RAB27A RAB43 RARRES1 RASGRP3 RHBDL3 RPS6KA5 SEC16B SEMA3E SEMA3F SFMBT2 SGPP2 SH3BP2 SHISAL1 SIX1 SLC12A7 SLC2A12
SLC7A2 SLFN11 SLFN13 ST8SIA4 SYNE2 TBX3 TCAF2 TCAF2C TMCC3 TRIM25 TRIM69 TTLL6 UNC13A UNC5A XRN1 ZMYND15
